Organism: Homo sapiens
Source: Gene Ontology annotations
Aspect: cellular component
Evidence codes: IBA biological aspect of ancestor; IEA electronic annotation; ISS sequence or structural similarity

Genes annotated directly (4):
- KCTD8 (potassium channel tetramerization domain containing 8): is active in, IBA; IEA
- LRFN3 (leucine rich repeat and fibronectin type III domain containing 3): is active in, IBA; IEA
- STX1B (syntaxin 1B): is active in, IBA; IEA
- SYT11 (synaptotagmin 11): located in, ISS (part of hippocampal neuron; part of CA1 field of hippocampus; part of axon terminus)

Genes annotated directly: is active in, IEA (24):
- CDH10 (cadherin 10)
- GPM6A (glycoprotein M6A)
- FZD3 (frizzled class receptor 3)
- NAPA (NSF attachment protein alpha)
- ADRA2A (adrenoceptor alpha 2A)
- GRIN2D (glutamate ionotropic receptor NMDA type subunit 2D)
- LPAR2 (lysophosphatidic acid receptor 2)
- CACNA1D (calcium voltage-gated channel subunit alpha1 D)
- ATP2B4 (ATPase plasma membrane Ca2+ transporting 4)
- KCNJ8 (potassium inwardly rectifying channel subfamily J member 8)
- CACNA1A (calcium voltage-gated channel subunit alpha1 A)
- NECTIN1 (nectin cell adhesion molecule 1)
- CACNA2D1 (calcium voltage-gated channel auxiliary subunit alpha2delta 1)
- NTNG1 (netrin G1)
- HCN1 (hyperpolarization activated cyclic nucleotide gated potassium channel 1)
- STX1A (syntaxin 1A)
- GABRB1 (gamma-aminobutyric acid type A receptor subunit beta1)
- ITGA3 (integrin subunit alpha 3)
- P2RY1 (purinergic receptor P2Y1)
- GRIA1 (glutamate ionotropic receptor AMPA type subunit 1)
- CACNA2D3 (calcium voltage-gated channel auxiliary subunit alpha2delta 3)
- P2RX1 (purinergic receptor P2X 1)
- NTNG2 (netrin G2)
- CPLX3 (complexin 3)

Genes annotated directly: is active in, IBA (9):
KCTD16, KCTD12, STX19, STX2, NRXN2, NTM, NRXN3, STX11, NRXN1

GO term: presynaptic active zone membrane
The membrane portion of the presynaptic active zone; it is the site where docking and fusion of synaptic vesicles occurs for the release of neurotransmitters.
Identifier: GO:0048787
Synonyms: active zone plasma membrane; active zone pre-synaptic plasma membrane; active zone presynaptic plasma membrane; pre-synaptic active zone membrane
Parent terms: is a synaptic membrane; part of presynaptic membrane; part of presynaptic active zone
